GO term: negative regulation of transport
Species: Gallus gallus
Database: Gene Ontology annotations
Description: Any process that stops, prevents, or reduces the frequency, rate or extent of the directed movement of substances (such as macromolecules, small molecules, ions) into, out of or within a cell, or between cells, by means of some agent such as a transporter or pore.
Identifier: GO:0051051
Synonyms: down regulation of transport; down-regulation of transport; downregulation of transport
Parent terms: is a negative regulation of biological process; is a regulation of transport
Regulates: negatively regulates transport
Child terms with annotated genes: negative regulation of vesicle fusion (2); negative regulation of nucleobase-containing compound transport (2); negative regulation of lipid transport (13); negative regulation of intracellular transport (22); negative regulation of organic acid transport (5); negative regulation of transmembrane transport (34); negative regulation of monoatomic ion transport (30); negative regulation of endocytosis (26); negative regulation of secretion (56); negative regulation of protein transport (53); negative regulation of neurotransmitter transport (3); negative regulation of amine transport (5); negative regulation of intralumenal vesicle formation (1); negative regulation of sodium-dependent phosphate transport (1)
Aspect: biological process
Evidence codes: IBA biological aspect of ancestor

Genes annotated directly (1):
- ARL6IP5 (ADP ribosylation factor like GTPase 6 interacting protein 5): involved in, IBA

Further genes annotated to more specific terms (158):
CSK, ISCU, ANKRD13D, PARK2, UBAC2, INHBB, NR1H3, SLC30A1, OSR1, PACSIN2, PARK7, NOC4L, DRD2, CD36, YWHAB, NUP153, NEDD4, UNC119, RSAD2, NPVF, ITGAV, ANKRD27, PTK2B, SESTD1, STK39,
ATP9A, CHP1, FERMT1, ANXA1, RAB23, THBS1, ANKRD13B, EPHA3, CRYAA, WNK2, WNK4, ABHD17A, SHH, ARFIP1, ERLEC1, CALM1, RANGAP1, CERS1, CAV1, UBE2J1, FAM76B, FFAR4, OSGIN1, KCNH2, A0A8V0YJ50,
UFM1, LYPLAL1, PROM2, CHGA, INSIG1, RHBDF1, GRB10, HTR1F, RAB7A, CTNND1, RAP1B, FIS1, KCNJ11, CD74, GJA1, CBARP, INPP5K, ENPP1, COMMD1, PPM1F, ERP29, VPS35, WNK1, NEU3, ABCC8,
VAMP3, PLSCR1, LYPLA1, SFRP4, RUBCN, SIRT4, A0A8V0ZHM1, KLF7, LOC101750560, OAZ2, PICALM, PRKCB, NRG1, LRPAP1, RAB11FIP1, PID1, TPR, PKDCCA, UBE2G2, NCKAP1L, CRHBP, SRRM3, ITGB3, SYT11, SNX33,
NPY2R, IGF1, EGF, OAZ1, FOXO1, CRY2, GSTO2, DRD4, WDR54, YWHAE, GNAZ, CASQ2, MTNR1A, YOD1, ACTN2, LOC107049501, MTNR1B, BARD1, LRSAM1, MDFIC, FRMD4A, FAM3D, VPS4B, NOS1, DERL3,
NEDD4L, GPR50, ERBB3, SYT4, ADRA2A, ARHGAP8, STC1, RACK1, RAB11FIP3, KCNK9, PRL, PCSK9, PACSIN3, CCN3, APPL2, MMP9, GABRE, NOTCH1, CRYAB, PNKD, RHBDF2, PLN, ADIPOQ, LOC107051846, REST,
RAB33B, ANKRD13A, B2M, LGALS3, SERGEF, SDCBP, CD200, KCNE5
